Phenotype: larval abdominal 6 anterior commissure
Species: Drosophila melanogaster
Database: FlyBase phenotype annotations (phenotypic class, or the anatomical structure affected)
Description: Any larval abdominal anterior commissure (FBbt:00001110) that is part of some larval abdominal 6 neuromere (FBbt:00111038).
Identifier: FBbt:00001116
Parent terms: is a larval abdominal anterior commissure; part of larval abdominal 6 neuromere

Genes whose perturbation gives this phenotype (1):
- pnt (pointed): pnt<Δ18> PMID:8244007; pnt<Δ56> PMID:8244007
